Organism: Pseudomonas aeruginosa PAO1
Source: Gene Ontology annotations
Aspect: biological process
Evidence codes: IBA biological aspect of ancestor; IEA electronic annotation; IMP mutant phenotype

Genes annotated directly (4):
- mutL: involved in, IEA; IBA
- mutS: involved in, IEA; IBA
- mutY (A/G-specific adenine glycosylase): involved in, IBA
- uvrD (DNA-dependent helicase II): involved in, IMP PMID:11952911

Further genes annotated to more specific terms (1):
rnhB

GO term: mismatch repair
A system for the correction of errors in which an incorrect base, which cannot form hydrogen bonds with the corresponding base in the parent strand, is incorporated into the daughter strand. The mismatch repair system promotes genomic fidelity by repairing base-base mismatches, insertion-deletion loops and heterologies generated during DNA replication and recombination.
Identifier: GO:0006298
Synonyms: MMR
Parent terms: is a DNA repair
Child terms with annotated genes: mismatch repair involved in maintenance of fidelity involved in DNA-dependent DNA replication (1)
